trap
Homo sapiens, Harmonizome dataset GeneRIF Biological Term Annotations

Set type: biological term
Association: gene-biological term associations from literature-supported statements describing functions of genes
Measurement: association by literature curation

Genes (31):
MSH2 TNFSF11 PNPT1 CASR NOS2 LDLR AHSG IFNG STAM2 SPP1 ACP5 MSH6 ITGB3 F2 SOD1 IDH1 C7 IDO1 SREBF1 MED13L PLAU TGFBR2 SIGLEC5 RASGRP3 ANGPT2
CTSK PAX6 SERPINB1 WAS TERT ITGA2B
